# abnormal atrioventricular node morphology

Organism: Mus musculus
Source: Mouse Genome Informatics, Mammalian Phenotype annotations of single-gene genotypes

any structural anomaly of the small nodular mass of specialized muscle fibers located in the interatrial septum near the opening of the coronary sinus; this node gives rise to the electrical connection between the atria and ventricles and responds to the sinoatrial node

Genes whose perturbation gives this phenotype (1):
- Nkx2-5 (NK2 homeobox 5): Nkx2-5<tm2Siz>/Nkx2-5<+> PMID:15085192; Nkx2-5<tm3.1Mwc>/Nkx2-5<+> PMID:28352650; Nkx2-5<tm1.1Hkas>/Nkx2-5<+> PMID:26226998

Identifier: MP:0004114
Synonyms: abnormal A-V node; abnormal atrio-ventricular node; abnormal AV node
Parent terms: is a abnormal heart right atrium morphology; is a abnormal impulse conducting system morphology
Child terms with annotated genes: absent atrioventricular node (1); decreased atrioventricular node size (1)
